Gene list: TG(22:1(13Z)/22:1(13Z)/18:2(9Z,12Z))
Species: Homo sapiens
Database: Harmonizome dataset HMDB Metabolites of Enzymes
Link: http://www.hmdb.ca/metabolites/HMDB51631
Set type: metabolite
Association: protein-metabolite associations by manual literature curation
Measurement: association by literature curation

Genes (34):
APOE, CETP, PNPLA3, DGAT2, APOA4, PNLIPRP1, MOGAT2, LIPF, LIPA, APOA1, MOGAT1, DGAT1, LIPE, PNPLA4, PLB1, CPT1A, APOC3, APOA5, CES1, CEL, MOGAT3, APOB, CPT1B, LIPG, P4HB,
CPT2, MGLL, PNLIP, LPL, LIPC, CD36, MTTP, PNLIPRP2, SLC27A1
